saccharopine dehydrogenase activity
Caenorhabditis elegans, Gene Ontology annotations

Catalysis of the cleavage of N6-(L-1,3-dicarboxypropyl)-L-lysine to release an amino acid (lysine or glutamate), with the concomitant reduction of an electron acceptor.

Identifier: GO:0004753
Parent terms: is a oxidoreductase activity, acting on the CH-NH group of donors, NAD or NADP as acceptor
Aspect: molecular function
Evidence codes: IBA biological aspect of ancestor

Genes annotated directly (1):
- aass-1 (Saccharopine dehydrogenase): enables, IBA
